CEBPZ
Homo sapiens, Enrichr library huMAP

Set type: proteins that physically interact with the named protein or belong to its complex
Resource: http://proteincomplexes.org/

Genes (41):
- CCDC137 (coiled-coil domain containing 137)
- DDX10 (DEAD-box helicase 10)
- DDX18 (DEAD-box helicase 18)
- DDX21 (DExD-box helicase 21)
- DDX24 (DEAD-box helicase 24)
- DDX27 (DEAD-box helicase 27)
- DDX31 (DEAD-box helicase 31)
- DDX56 (DEAD-box helicase 56)
- DHX30 (DExH-box helicase 30)
- EBNA1BP2 (EBNA1 binding protein 2)
- GNL2 (G protein nucleolar 2)
- GNL3 (G protein nucleolar 3)
- GTPBP4 (GTP binding protein 4)
- IMP3 (IMP U3 small nucleolar ribonucleoprotein 3)
- IMP4 (IMP U3 small nucleolar ribonucleoprotein 4)
- KRI1 (KRI1 homolog)
- LARP1 (La ribonucleoprotein 1, translational regulator)
- LYAR (Ly1 antibody reactive)
- MRTO4 (MRT4 homolog, ribosome maturation factor)
- MYBBP1A (MYB binding protein 1a)
- NIP7 (nucleolar pre-rRNA processing protein NIP7)
- NOC2L (NOC2 like nucleolar associated transcriptional repressor)
- NOC3L (NOC3 like DNA replication regulator)
- NOL10 (nucleolar protein 10)
- NOP16 (NOP16 nucleolar protein)
- NVL (nuclear VCP like)
- POP1 (POP1 ribonuclease P/MRP subunit)
- PPAN (peter pan homolog)
- RBM28 (RNA binding motif protein 28)
- RBM34 (RNA binding motif protein 34)
- REXO4 (RNA exonuclease 4)
- RPF2 (ribosome production factor 2 homolog)
- RPL15 (ribosomal protein L15)
- RPS13 (ribosomal protein S13)
- RPS24 (ribosomal protein S24)
- RRP12 (ribosomal RNA processing 12 homolog)
- RRP1B (ribosomal RNA processing 1B)
- RSL1D1 (ribosomal L1 domain containing 1)
- SURF6 (surfeit 6)
- TTF1 (transcription termination factor 1)
- ZNF512 (zinc finger protein 512)
